# bleeding disorder, platelet-type, 21

Organism: Homo sapiens
Source: GenCC gene-disease validity submissions

Genes (1):
- FLI1 (Fli-1 proto-oncogene, ETS transcription factor): moderate (autosomal dominant, Ambry Genetics); moderate (autosomal dominant, ClinGen) PMID:8439553 PMID:24100448; limited (autosomal recessive, Labcorp Genetics (formerly Invitae)) PMID:26316623; strong (autosomal dominant, Labcorp Genetics (formerly Invitae)) PMID:10981960 PMID:14597985; 1 more

Identifier: MONDO:0054577
